GO term: endoplasmic reticulum signal sequence receptor activity
Species: Schizosaccharomyces pombe
Database: Gene Ontology annotations
Description: Binding to an endoplasmic reticulum signal peptide, a short stretch of amino acids found in a protein that acts as a signal to localize the protein to the endoplasmic reticulum.
Identifier: GO:0030942
Synonyms: ER signal peptide binding
Parent terms: is a signal sequence receptor activity
Aspect: molecular function
Evidence codes: IBA biological aspect of ancestor; IC inferred by curator; IEA electronic annotation; ISO sequence orthology

Genes annotated directly (3):
- srp14 (signal recognition particle subunit Srp14): enables, IC; IEA
- srp54 (RNA-binding signal recognition particle subunit Srp54): enables, IBA
- srp68 (putative signal recognition particle subunit protein): contributes to, ISO | enables, IEA
